podocyte
Danio rerio, Alliance of Genome Resources curated wild-type expression

Identifier: ZFA:0009285
Synonyms: podocytes
Parent terms: is a epithelial cell; part of renal system
Child terms with annotated genes: pronephric podocyte (17); mesonephric podocyte (1)
Aspect: zebrafish anatomy

Genes expressed here (7):
- mafba (MAF bZIP transcription factor Ba): (Adult, RNA in situ) PMID:21897357; (Hatching:Long-pec, RNA in situ) PMID:17953490; 1 more
- nherf1a (NHERF family PDZ scaffold protein 1a): (Hatching:Long-pec, RNA in situ) PMID:17953490; (Pharyngula:Prim-5, RNA in situ) PMID:17953490
- nphs1 (NPHS1 adhesion molecule, nephrin): (Hatching:Long-pec, RNA in situ) PMID:21931561; (Hatching:Long-pec, RNA in situ) PMID:25493955; 3 more
- podxl2 (podocalyxin-like 2): (Larval:Day 5, immunohistochemistry) PMID:25557779
- vegfaa (vascular endothelial growth factor Aa): (Hatching:Long-pec, RNA in situ) PMID:26194803
- wt1a (WT1 transcription factor a): (Hatching:Long-pec, RNA in situ) PMID:21931561; (Hatching:Long-pec, RNA in situ) PMID:17953490; 2 more
- wt1b (WT1 transcription factor b): (Hatching:Long-pec, RNA in situ) PMID:29707605; (Hatching:Long-pec, RNA in situ) PMID:17953490; 5 more

Further genes annotated to more specific terms (12):
- lhx1a (LIM homeobox 1a)
- pax2a (paired box 2a)
- wnt2ba (wingless-type MMTV integration site family, member 2Ba)
- apol1 (apolipoprotein L1)
- podxl (podocalyxin-like)
- nphs2 (NPHS2 stomatin family member, podocin)
- foxc1a (forkhead box C1a)
- hey1 (hes related family bHLH transcription factor with YRPW motif 1)
- itga3b (integrin subunit alpha 3b)
- tjp1a (tight junction protein 1a)
- kif21a (kinesin family member 21A)
- kirrel2 (kirre like nephrin family adhesion molecule 2)
